Organism: Bos taurus
Source: Gene Ontology annotations
Aspect: molecular function
Evidence codes: IBA biological aspect of ancestor; IEA electronic annotation; ISS sequence or structural similarity

Genes annotated directly (10):
- FXYD1 (FXYD domain containing ion transport regulator 1): enables, IBA; IEA
- SCN4B: enables, ISS; IBA; IEA
- RANGRF (RAN guanine nucleotide release factor): enables, IEA; IBA
- SNTA1 (syntrophin alpha 1): enables, IEA; IBA
- SCN3B: enables, IEA; ISS
- GPLD1 (glycosylphosphatidylinositol specific phospholipase D1): enables, ISS
- TMEM168 (transmembrane protein 168): enables, ISS; IEA
- SCN1B: enables, IEA; ISS
- FXYD5 (FXYD domain containing ion transport regulator 5): enables, IBA; IEA
- SCN2B: enables, IBA; IEA

Genes annotated directly: enables, IBA (6):
- FGF13 (fibroblast growth factor 13)
- FGF14 (fibroblast growth factor 14)
- FXYD2 (FXYD domain containing ion transport regulator 2)
- FXYD4 (FXYD domain containing ion transport regulator 4)
- FXYD6 (FXYD domain containing ion transport regulator 6)
- FXYD7 (FXYD domain containing ion transport regulator 7)

Genes annotated directly: enables, IEA (4):
- CAV3 (caveolin 3)
- NEDD4L (NEDD4 like E3 ubiquitin protein ligase)
- TMPRSS3 (transmembrane serine protease 3)
- YWHAH (tyrosine 3-monooxygenase/tryptophan 5-monooxygenase activation protein eta)

Further genes annotated to more specific terms (2):
COMMD1, NEDD4

GO term: sodium channel regulator activity
Binds to and modulates the activity of a sodium channel.
Identifier: GO:0017080
Parent terms: is a ion channel regulator activity
Child terms with annotated genes: sodium channel inhibitor activity (5)
